Dfd (Deformed)
Drosophila melanogaster, TFLink, small-scale evidence

Targets (9):
- CG5756 (uncharacterized protein): electrophoretic mobility shift assay [REDfly]; PMID 17166915, 20965965
- Dfd (Deformed): DNase I footprinting,inferred by curator [ORegAnno,REDfly]; PMID 7910795, 26578589, 20965965, 1995417, 9155029
- Eip63E (Ecdysone-induced protein 63E): electrophoretic mobility shift assay [REDfly]; PMID 17166915, 20965965; electrophoretic mobility shift assay [REDfly]; PMID 17166915, 20965965
- fz2 (frizzled 2): electrophoretic mobility shift assay [REDfly]; PMID 17166915, 20965965
- jing (jing): DNase I footprinting,inferred by curator [ORegAnno,REDfly]; PMID 20965965, 26578589, 11014815
- lab (labial): electrophoretic mobility shift assay [REDfly]; PMID 20965965, 9405369
- sna (snail): electrophoretic mobility shift assay [REDfly]; PMID 20965965, 29225023
- vvl (ventral veins lacking): electrophoretic mobility shift assay [REDfly]; PMID 20965965, 31399572
- wg (wingless): electrophoretic mobility shift assay [REDfly]; PMID 17166915, 20965965
